Furosemide Action Pathway
Mus musculus, PathWhiz, Enrichment Map gene sets

Identifier: PW000337
Note: members projected from human orthologs

Genes (27):
- Slc12a3 (solute carrier family 12, member 3)
- Slc12a1 (solute carrier family 12, member 1)
- Slc14a2 (solute carrier family 14 (urea transporter), member 2)
- Slc7a7 (solute carrier family 7 (cationic amino acid transporter, y+ system), member 7)
- Atp1b3 (ATPase, Na+/K+ transporting, beta 3 polypeptide)
- Scnn1b (sodium channel, nonvoltage-gated 1 beta)
- Slc7a6 (solute carrier family 7 (cationic amino acid transporter, y+ system), member 6)
- Slc1a1 (solute carrier family 1 (neuronal/epithelial high affinity glutamate transporter, system Xag), member 1)
- Slc3a1 (solute carrier family 3, member 1)
- Atp1b1 (ATPase, Na+/K+ transporting, beta 1 polypeptide)
- Slc3a2 (solute carrier family 3 (activators of dibasic and neutral amino acid transport), member 2)
- Scnn1g (sodium channel, nonvoltage-gated 1 gamma)
- Slc6a20a (solute carrier family 6 (neurotransmitter transporter), member 20A)
- Atp1a3 (ATPase, Na+/K+ transporting, alpha 3 polypeptide)
- Clcnkb (chloride channel, voltage-sensitive Kb)
- Slc22a2 (solute carrier family 22 (organic cation transporter), member 2)
- Slc38a4 (solute carrier family 38, member 4)
- Nr3c2 (nuclear receptor subfamily 3, group C, member 2)
- Atp1a1 (ATPase, Na+/K+ transporting, alpha 1 polypeptide)
- Slc7a9 (solute carrier family 7 (cationic amino acid transporter, y+ system), member 9)
- Slc7a5 (solute carrier family 7 (cationic amino acid transporter, y+ system), member 5)
- Atp1b2 (ATPase, Na+/K+ transporting, beta 2 polypeptide)
- Scnn1a (sodium channel, nonvoltage-gated 1 alpha)
- Slc22a6 (solute carrier family 22 (organic anion transporter), member 6)
- Atp1a2 (ATPase, Na+/K+ transporting, alpha 2 polypeptide)
- Slc12a6 (solute carrier family 12, member 6)
- Slc7a8 (solute carrier family 7 (cationic amino acid transporter, y+ system), member 8)
